microRNA set: positive regulation of proteolysis (GO:0045862)
Species: Homo sapiens
Database: miEAA, GO Annotations indirect mature

microRNAs (356):
hsa-let-7a-5p, hsa-let-7b-5p, hsa-let-7e-5p, hsa-let-7f-5p, hsa-miR-1-3p, hsa-miR-100-5p, hsa-miR-101-3p, hsa-miR-103a-3p, hsa-miR-106b-5p, hsa-miR-107, hsa-miR-10a-3p, hsa-miR-10a-5p, hsa-miR-10b-3p, hsa-miR-1178-3p, hsa-miR-1179, hsa-miR-1183, hsa-miR-122-5p, hsa-miR-1224-3p, hsa-miR-1225-5p, hsa-miR-1226-5p, hsa-miR-1227-3p, hsa-miR-1233-5p, hsa-miR-1236-5p, hsa-miR-1245b-3p, hsa-miR-1256,
hsa-miR-1257, hsa-miR-125a-5p, hsa-miR-125b-5p, hsa-miR-1272, hsa-miR-1273h-5p, hsa-miR-1278, hsa-miR-128-3p, hsa-miR-1286, hsa-miR-1301-3p, hsa-miR-1322, hsa-miR-1343-5p, hsa-miR-136-5p, hsa-miR-141-3p, hsa-miR-142-3p, hsa-miR-145-5p, hsa-miR-146a-5p, hsa-miR-148b-3p, hsa-miR-149-5p, hsa-miR-153-5p, hsa-miR-155-5p, hsa-miR-15a-5p, hsa-miR-15b-5p, hsa-miR-16-5p, hsa-miR-17-5p, hsa-miR-1827,
hsa-miR-183-5p, hsa-miR-186-3p, hsa-miR-1909-3p, hsa-miR-1909-5p, hsa-miR-1914-3p, hsa-miR-192-3p, hsa-miR-192-5p, hsa-miR-193b-3p, hsa-miR-195-5p, hsa-miR-19b-1-5p, hsa-miR-200a-3p, hsa-miR-20a-5p, hsa-miR-20b-3p, hsa-miR-20b-5p, hsa-miR-21-5p, hsa-miR-210-3p, hsa-miR-211-3p, hsa-miR-2116-3p, hsa-miR-214-3p, hsa-miR-215-5p, hsa-miR-218-5p, hsa-miR-22-3p, hsa-miR-221-5p, hsa-miR-2276-3p, hsa-miR-2392,
hsa-miR-25-3p, hsa-miR-2682-5p, hsa-miR-26a-5p, hsa-miR-26b-5p, hsa-miR-296-5p, hsa-miR-29a-3p, hsa-miR-29b-3p, hsa-miR-29c-3p, hsa-miR-300, hsa-miR-30a-5p, hsa-miR-30b-3p, hsa-miR-30c-1-3p, hsa-miR-30c-2-3p, hsa-miR-3115, hsa-miR-3120-3p, hsa-miR-3136-3p, hsa-miR-3145-5p, hsa-miR-3146, hsa-miR-3150b-3p, hsa-miR-3151-5p, hsa-miR-3153, hsa-miR-3154, hsa-miR-3174, hsa-miR-3175, hsa-miR-3179,
hsa-miR-3184-5p, hsa-miR-32-5p, hsa-miR-320a-3p, hsa-miR-324-5p, hsa-miR-330-5p, hsa-miR-331-3p, hsa-miR-335-3p, hsa-miR-34a-5p, hsa-miR-34b-5p, hsa-miR-34c-3p, hsa-miR-3606-5p, hsa-miR-361-3p, hsa-miR-3616-3p, hsa-miR-3619-3p, hsa-miR-3619-5p, hsa-miR-362-5p, hsa-miR-3622a-3p, hsa-miR-3622b-3p, hsa-miR-363-3p, hsa-miR-3659, hsa-miR-3665, hsa-miR-367-3p, hsa-miR-3679-3p, hsa-miR-3682-5p, hsa-miR-3686,
hsa-miR-3689a-3p, hsa-miR-3689b-3p, hsa-miR-3689c, hsa-miR-3689d, hsa-miR-3714, hsa-miR-374b-3p, hsa-miR-375-3p, hsa-miR-376a-3p, hsa-miR-376b-3p, hsa-miR-378j, hsa-miR-381-3p, hsa-miR-3915, hsa-miR-3928-3p, hsa-miR-3929, hsa-miR-3940-5p, hsa-miR-3974, hsa-miR-412-3p, hsa-miR-421, hsa-miR-423-3p, hsa-miR-423-5p, hsa-miR-424-5p, hsa-miR-4270, hsa-miR-4271, hsa-miR-4287, hsa-miR-4300,
hsa-miR-4308, hsa-miR-4310, hsa-miR-432-5p, hsa-miR-4425, hsa-miR-4426, hsa-miR-4433a-3p, hsa-miR-4433b-3p, hsa-miR-4434, hsa-miR-4441, hsa-miR-4447, hsa-miR-4450, hsa-miR-4472, hsa-miR-4475, hsa-miR-4478, hsa-miR-449c-5p, hsa-miR-4506, hsa-miR-4507, hsa-miR-450a-5p, hsa-miR-4510, hsa-miR-4514, hsa-miR-4516, hsa-miR-455-3p, hsa-miR-4642, hsa-miR-4647, hsa-miR-4649-3p,
hsa-miR-4660, hsa-miR-4662b, hsa-miR-4663, hsa-miR-4668-5p, hsa-miR-4680-5p, hsa-miR-4684-3p, hsa-miR-4688, hsa-miR-4689, hsa-miR-4692, hsa-miR-4694-3p, hsa-miR-4695-5p, hsa-miR-4699-5p, hsa-miR-4704-3p, hsa-miR-4708-3p, hsa-miR-4709-5p, hsa-miR-4710, hsa-miR-4712-3p, hsa-miR-4713-5p, hsa-miR-4716-3p, hsa-miR-4721, hsa-miR-4722-5p, hsa-miR-4723-5p, hsa-miR-4728-5p, hsa-miR-4729, hsa-miR-4761-3p,
hsa-miR-4762-5p, hsa-miR-4765, hsa-miR-4768-3p, hsa-miR-4776-5p, hsa-miR-4779, hsa-miR-4784, hsa-miR-4790-3p, hsa-miR-4793-5p, hsa-miR-485-5p, hsa-miR-486-3p, hsa-miR-491-3p, hsa-miR-491-5p, hsa-miR-493-3p, hsa-miR-495-3p, hsa-miR-497-5p, hsa-miR-5000-5p, hsa-miR-5003-3p, hsa-miR-5008-5p, hsa-miR-500b-5p, hsa-miR-504-3p, hsa-miR-5047, hsa-miR-505-3p, hsa-miR-505-5p, hsa-miR-509-3-5p, hsa-miR-5092,
hsa-miR-5093, hsa-miR-512-5p, hsa-miR-5189-3p, hsa-miR-5194, hsa-miR-5196-3p, hsa-miR-519d-3p, hsa-miR-526b-5p, hsa-miR-541-5p, hsa-miR-544a, hsa-miR-548an, hsa-miR-548au-3p, hsa-miR-548c-3p, hsa-miR-554, hsa-miR-5584-5p, hsa-miR-5586-3p, hsa-miR-5591-5p, hsa-miR-5682, hsa-miR-5688, hsa-miR-5696, hsa-miR-5698, hsa-miR-5702, hsa-miR-5703, hsa-miR-579-3p, hsa-miR-593-5p, hsa-miR-605-3p,
hsa-miR-6073, hsa-miR-6077, hsa-miR-6079, hsa-miR-6081, hsa-miR-6090, hsa-miR-6127, hsa-miR-6129, hsa-miR-6130, hsa-miR-6133, hsa-miR-615-3p, hsa-miR-6165, hsa-miR-624-5p, hsa-miR-627-5p, hsa-miR-629-3p, hsa-miR-629-5p, hsa-miR-651-3p, hsa-miR-6510-5p, hsa-miR-6511b-5p, hsa-miR-657, hsa-miR-664b-3p, hsa-miR-665, hsa-miR-671-5p, hsa-miR-6722-3p, hsa-miR-6726-5p, hsa-miR-6731-5p,
hsa-miR-6733-5p, hsa-miR-6734-5p, hsa-miR-6735-3p, hsa-miR-6738-5p, hsa-miR-6739-5p, hsa-miR-6742-5p, hsa-miR-6743-5p, hsa-miR-6746-5p, hsa-miR-6754-3p, hsa-miR-6754-5p, hsa-miR-6755-5p, hsa-miR-6757-3p, hsa-miR-6760-5p, hsa-miR-6765-3p, hsa-miR-6770-5p, hsa-miR-6771-5p, hsa-miR-6778-5p, hsa-miR-6779-5p, hsa-miR-6780a-5p, hsa-miR-6787-3p, hsa-miR-6788-5p, hsa-miR-6794-5p, hsa-miR-6796-5p, hsa-miR-6798-5p, hsa-miR-6799-5p,
hsa-miR-6808-5p, hsa-miR-6811-5p, hsa-miR-6825-5p, hsa-miR-6827-5p, hsa-miR-6828-5p, hsa-miR-6834-5p, hsa-miR-6838-5p, hsa-miR-6839-5p, hsa-miR-6851-5p, hsa-miR-6858-5p, hsa-miR-6867-3p, hsa-miR-6870-5p, hsa-miR-6871-3p, hsa-miR-6871-5p, hsa-miR-6873-5p, hsa-miR-6878-5p, hsa-miR-6884-5p, hsa-miR-6889-3p, hsa-miR-6892-5p, hsa-miR-6893-5p, hsa-miR-7-5p, hsa-miR-7111-5p, hsa-miR-7155-3p, hsa-miR-7157-5p, hsa-miR-7160-5p,
hsa-miR-744-3p, hsa-miR-761, hsa-miR-765, hsa-miR-766-5p, hsa-miR-767-5p, hsa-miR-7850-5p, hsa-miR-7854-3p, hsa-miR-7855-5p, hsa-miR-8069, hsa-miR-8073, hsa-miR-8077, hsa-miR-8081, hsa-miR-8085, hsa-miR-8485, hsa-miR-873-5p, hsa-miR-874-3p, hsa-miR-874-5p, hsa-miR-877-5p, hsa-miR-887-5p, hsa-miR-9-5p, hsa-miR-920, hsa-miR-921, hsa-miR-92a-1-5p, hsa-miR-92a-3p, hsa-miR-92b-3p,
hsa-miR-93-5p, hsa-miR-937-5p, hsa-miR-939-5p, hsa-miR-940, hsa-miR-942-3p, hsa-miR-9500
